Organism: Mus musculus
Source: Alliance of Genome Resources disease annotations
Evidence codes: IEA electronic annotation

Associated genes (2):
- Chchd10 (coiled-coil-helix-coiled-coil-helix domain containing 10): implicated via orthology, IEA based on CHCHD10 (Hsa), Chchd2 (Dme), MIX17 (Sce)
- Chchd2 (coiled-coil-helix-coiled-coil-helix domain containing 2): implicated via orthology, IEA based on CHCHD2 (Hsa), Chchd2 (Dme), MIX17 (Sce)

Disease: frontotemporal dementia and/or amyotrophic lateral sclerosis 2
An amyotrophic lateral sclerosis that has material basis in mutation in the CHCHD10 gene on chromosome 22. It is characterized by adult onset of either frontotemporal dementia and/or amyotrophic lateral sclerosis.
Identifier: DOID:0060214
Synonyms: FTDALS2
Parent terms: is a Frontotemporal Dementia and/or Amyotrophic Lateral Sclerosis
